# Neuron, Brain, Glioblastoma

Organism: Mus musculus
Source: CellMarker 2.0
Tissue: Brain
Condition: Glioblastoma

Marker genes (3):
- Resp18 (regulated endocrine-specific protein 18): experiment (PMID 33531372)
- Stmn2 (stathmin-like 2): experiment (PMID 33531372)
- Syt7 (synaptotagmin VII): experiment (PMID 33531372)

Cell Ontology: CL:0000540
Papers: Premalignant Oligodendrocyte Precursor cell Stall in a Heterogeneous State of Replication Stress Prior to Gliomagenesis. Cancer research 2021 (PMID 33531372)
